Organism: Arabidopsis thaliana
Source: Gene Ontology annotations
Aspect: biological process
Evidence codes: IGI genetic interaction; IMP mutant phenotype

Genes annotated directly (2):
- AT1G11660 (heat shock protein 70 (Hsp 70) family protein): acts upstream of or within, IMP PMID:30426513
- Hrd1A (RING/U-box superfamily protein): acts upstream of or within, IGI with Hrd1B PMID:34404006; IGI with Hrd1A PMID:34404006

Further genes annotated to more specific terms (8):
HAG1, AT1G76630, MYB94, WRI4, AT5G61590, VIP3, AT3G46960, MYB96

GO term: regulation of wax biosynthetic process
Any process that modulates the frequency, rate or extent of wax biosynthetic process.
Identifier: GO:1904276
Synonyms: regulation of wax anabolism; regulation of wax biosynthesis; regulation of wax formation; regulation of wax synthesis
Parent terms: is a regulation of lipid biosynthetic process
Regulates: regulates wax biosynthetic process
Child terms with annotated genes: negative regulation of wax biosynthetic process (1); positive regulation of wax biosynthetic process (7)
